Organism: Homo sapiens
Source: Enrichr library Rummagene signatures
Set type: gene sets mined from supplementary tables of open-access papers
Resource: https://rummagene.com/

Labelled up (49):
PEX14, RUNX1T1, SLIRP, SSBP3, VEGFB, PSMD4, SGK3, RPL26L1, TIMM13, PSMB5, KCNMA1, TCF7, POLR2E, SNAI2, YBX1, ZCCHC12, PFN1, USP2, PHGDH, PSMC2, PPP4C, HYAL2, RPS21, SF3B4, SERINC1,
RPS14, HGF, PHF1, ZCCHC18, TAF9, F2R, HSF4, RPL26, NCK2, RPL11, POMC, TEAD3, C8orf44-SGK3, TSPYL2, SLIT3, TNFSF13, MRPL14, TRIM6, SERPINE2, RPL31, SUSD4, PSME1, PHB2, PRKG1

Gene list: PMC6547541-13059 2019 1713 MOESM2 ESM.xlsx-Betw UP-Unnamed 31
Study: PMC6547541
